Organism: Xenopus laevis
Source: Gene Ontology annotations
Aspect: molecular function
Evidence codes: IEA electronic annotation

Genes annotated directly (1):
- gda.L: enables, IEA

GO term: guanine deaminase activity
Catalysis of the reaction: guanine + H2O + H+ = xanthine + NH4+.
Identifier: GO:0008892
Parent terms: is a hydrolase activity, acting on carbon-nitrogen (but not peptide) bonds, in cyclic amidines; is a deaminase activity
